Organism: Rattus norvegicus
Source: Gene Ontology annotations
Aspect: biological process
Evidence codes: IBA biological aspect of ancestor; IDA direct assay; IEA electronic annotation; IMP mutant phenotype; ISO sequence orthology; ISS sequence or structural similarity

Genes annotated directly (30):
- Actr2 (actin related protein 2): involved in, IMP PMID:23441206
- Actr3 (actin related protein 3): involved in, IMP PMID:23441206
- Afdn (afadin, adherens junction formation factor): involved in, IMP PMID:22948147
- Baiap2 (BAR/IMD domain containing adaptor protein 2): involved in, IMP PMID:15673667
- Camk2b (calcium/calmodulin-dependent protein kinase II beta): involved in, IMP PMID:12873385
- Caprin1 (cell cycle associated protein 1): involved in, ISS; ISO
- Cask (calcium/calmodulin dependent serine protein kinase): involved in, IMP PMID:18606847
- Cttn (cortactin): involved in, IMP PMID:14684878
- Dbn1 (drebrin 1): involved in, IMP PMID:19174472; ISS; IBA; IEA; 1 more
- Dhx36 (DEAH-box helicase 36): involved in, IMP PMID:23651854
- Dnm1l (dynamin 1-like): involved in, IMP PMID:19605646
- Dock4 (dedicator of cytokinesis 4): involved in, IMP PMID:23536706
- Eef2k (eukaryotic elongation factor-2 kinase): involved in, IMP PMID:20427644
- Elmo2 (engulfment and cell motility 2): involved in, IMP PMID:23536706
- Ephb2 (Eph receptor B2): involved in, IMP PMID:21364901
- Gprasp3 (G protein-coupled receptor associated sorting protein family member 3): involved in, IEA; ISO
- Itpka (inositol-trisphosphate 3-kinase A): acts upstream of or within, IMP PMID:19890013
- Kalrn (kalirin, RhoGEF kinase): acts upstream of or within, ISO
- Mapre3 (microtubule-associated protein, RP/EB family, member 3): involved in, IDA PMID:31092585
- Marcks (myristoylated alanine rich protein kinase C substrate): involved in, IMP PMID:16202710
- Mfn1 (mitofusin 1): involved in, IMP PMID:19605646; IEA
- Mfn2 (mitofusin 2): involved in, IMP PMID:19605646; IEA
- Mir132 (microRNA 132): involved in, IDA PMID:26319558
- Opa1 (OPA1, mitochondrial dynamin like GTPase): involved in, IMP PMID:19605646
- Pafah1b1 (platelet-activating factor acetylhydrolase 1b, regulatory subunit 1): involved in, IEA; ISO
- Pak3 (p21 (RAC1) activated kinase 3): involved in, IMP PMID:18481281
- Slc30a1 (solute carrier family 30 member 1): involved in, IMP PMID:25319628
- Srcin1 (SRC kinase signaling inhibitor 1): involved in, IDA PMID:31092585
- Stau2 (staufen double-stranded RNA binding protein 2): involved in, IMP PMID:16418534
- Tiam1 (TIAM Rac1 associated GEF 1): involved in, IMP PMID:16474385

Genes annotated directly: involved in, ISO (6):
Caprin2, Cux2, Il1rapl1, Lrp8, Ptprd, Reln

GO term: positive regulation of dendritic spine morphogenesis
Any process that increases the rate, frequency, or extent of dendritic spine morphogenesis, the process in which the anatomical structures of a dendritic spine are generated and organized. A dendritic spine is a protrusion from a dendrite and a specialized subcellular compartment involved in synaptic transmission.
Identifier: GO:0061003
Parent terms: is a positive regulation of neuron projection development; is a positive regulation of dendrite morphogenesis; is a positive regulation of dendritic spine development; is a regulation of dendritic spine morphogenesis
Regulates: positively regulates dendritic spine morphogenesis
